# P35226 (part 10 of 11)

Organism: Homo sapiens
Source: GTRD 20.06
Method: at least one ChIP-seq meta-cluster of the factor in the promoter, -1000 to +100 bp from the transcription start site

Bound genes, continued:
AL357153.2, SNORA38B, SNX8, MOCS1, NAGK, DNAJC5, SPTAN1, PURPL, CANX, SCARNA11, GJB7, ADAD2, ENSG00000271569, ENSG00000280122, AC016027.1, MTND6P21, NDUFS5, GEMIN5, AC138331.1, ENSG00000231715, ENSG00000278915, LOC100130018, MIR378B, MIR1284, ENSG00000278928,
UNC5B-AS1, ENSG00000213210, RPS2P32, RPL32P27, ENSG00000273933, LOC391092, ENSG00000228816, TRIM33, CHIC1, SDHAF4, ENSG00000229409, ENSG00000237685, MYO1F, ZNF429, KCNF1, DIO2, ENSG00000235095, MT-TL2, MIR100HG, APPL2, TINAGL1, MIR6769A, PRR5, FAM133B, AC008555.3,
RASAL2-AS1, AC091133.3, MIR4762, ENSG00000254441, TRBV7-3, PSMA1, RTP1, NR2F6, LINC01108, PANK3, ENSG00000255033, ENSG00000271214, ICE1, ENSG00000235674, UBASH3A, ANKRD30BP1, GPALPP1, ZFP3-DT, PCDHB2, FADS3, AL008721.2, GMPPA, RPL23AP11, STEAP2, ENSG00000272524,
ENSG00000265888, ENSG00000234782, MYT1L, AC090617.1, CDNF, AC012313.5, SAXO1, IKBKB-DT, ENSG00000250257, ENSG00000236972, SIGIRR, ITGA3, MIR6515, ADAMTS9, DCXR-DT, LINC02391, LOC100533677, VPS54, EFCAB10, AL360181.4, IFITM9P, ENSG00000283176, ENSG00000214301, GRK2, ADRB1,
ACOX3, LDB3, KCNAB1, AL512488.1, AC022762.1, LOC100420572, MTND5P2, ENSG00000279621, ENSG00000259375, ENSG00000261429, KRT24, RIOK1, RPL35, RPS3AP32, LTC4S, AC239799.1, VGLL2, EGLN2, LINC01280, MRS2P1, ENSG00000217566, FST, SPRED1, ELFN2, SRI-AS1,
ENSG00000280561, FYB1, FH, ST3GAL2, LINC01914, ENSG00000276923, SCYL1, PCSK1N, KCTD14, SH3TC1, SLC25A48, ENSG00000260184, MTO1, ENSG00000233665, MRTFB, S100A16, TMEM245, ENSG00000253047, ENSG00000272916, ENSG00000258380, PEX39, ENSG00000282988, LINC01968, AC108142.1, ENSG00000225760,
ZNF540, PRH1, DNAJB12, MPPE1, THAP12P8, LINC00648, RNU6ATAC18P, DUOXA1, SETD2, RPL34P29, RNA5SP246, NR4A3, CAPN14, OTUD4, AL606834.2, HSPB2, ENSG00000217488, AC025465.2, AC005614.1, SYK, AC093627.7, TONSL, PGPEP1L, ENSG00000256966, STX18,
ENSG00000255469, ZNF559-ZNF177, AC108002.1, DENND3, TMEM209, RN7SKP254, SPATA13, SYNPO2L, ZNF782, NUP93, MTNAP1P1, CD34, MIR765, HYMAI, FLT1, SLCO6A1, LINC00681, COL6A4P1, AC005899.6, ZSCAN9, BTBD17, P2RX4, RAB5B, RN7SL225P, LINC00941,
ENSG00000276225, ENSG00000267408, RBM11, ARSI, ENSG00000276897, ENSG00000270808, RAB23, PYCR1, ENSG00000258764, NECAP1, RNF145, KIAA1217, SEPTIN12, C1RL, RNVU1-1, MYLIP, EP300-AS1, LOC124904585, OR10AF1P, ENSG00000260493, FAM114A2, HSD17B12, PHLDA1-AS1, LINC00862, ENSG00000188086,
SLC28A2, TOMM34, LINC02217, AL139288.1, GAMTP2, CLRN1, FOXR1, IER2, ENSG00000224207, SLC39A14, ENSG00000283321, KCNG2, NAIP, YPEL3-DT, AL161645.1, AGGF1, CCDC88B, TUSC3, ANKRD39, PPP3CC, MIB1, ALKAL1, ISYNA1, NTAQ1, SLC41A2,
ENSG00000279014, AP005262.2, ENSG00000232063, AC107308.1, AL359636.2, GSTO2, SNX13, METAP1D, ENSG00000220660, AC108727.2, ENSG00000231150, MIAT, METTL18, ENSG00000232739, SIGMAR1, RNVU1-3, ENSG00000253924, ENSG00000278819, TRPC6P1, ENSG00000272694, SNORD1A, TENT2, ENSG00000179141, ENSG00000233934, ENSG00000217539,
PPP1CC, ACVR2A, AL138749.1, AC091685.1, LHX6, GPR157, AL355482.1, GRIA1, WDR27, RN7SL494P, COA3, ENSG00000215179, CELSR1, ENSG00000268797, PHF20, KRT73, ENSG00000275084, CNIH3, NEU4, SYDE2, FBXO41, AC022509.3, TTC41P, MIR4525, AP001267.2,
ENSG00000259235, MAD1L1, CCDC134, ENSG00000225603, RNU6-716P, ENSG00000234872, ENSG00000227773, CGA, INAVA, ENSG00000232794, PGAM3P, KRT32, AGBL5, IFT22, AL390726.3, FAM184A, ENSG00000273025, TRAF2, ARPC5, LSMEM2, ENSG00000277907, ENSG00000271741, ENSG00000235286, DPP3, LRRC36,
AC055717.1, SPP2, TLK2, POLD4, ENSG00000239969, C8orf76, CDKN2A, SNORA11F, ENSG00000251516, ENSG00000249666, MAGI3, SLC32A1, TMEM277P, IMP3, TFCP2, TIALD, RPL13P4, PPP1R1B, LINC00942, KLHL22, ENSG00000225094, WDR19, ZIC2, ENSG00000231294, ENSG00000227078,
DLST, OR3A1, RPL18P11, FAM216A, SNORD121A, HAUS5-DT, MRAP-AS1, AC010336.2, TRMT11, PARP8, FASTKD2, SLC6A18, LOC101928557, TNNT1, SEC13, PDIA5, PFAS, NRG2, PPM1K, RTN4R, REG4, SNORD36B, OVOL2, ENSG00000250885, PALS1,
ENSG00000267552, IGHV3-23, TLR6, LOC124900473, ZFP30, AC068134.2, CYP2B7P, KCTD20, MARCHF6, ENSG00000251317, RNF175, CHCHD2P5, AL356961.1, PLEKHH3, ZMYND11, TM9SF2, LRSAM1, RNU6-1266P, ST6GALNAC6-1, DNM1P47, LINC02798, ENSG00000241621, ADAT2, CLSTN2, AC114321.1,
MTA3, ENSG00000260170, ENSG00000251301, LINC01227, FGF18, DENND10, LINC01777, RUNDC3A, AC127024.6, NEBL, MIR519D, AP3S1P1, LINC01895, PSMG1, ENSG00000270234, RNA5SP243, DGKD, GTF2IP12, ENSG00000259595, NR1I3, ENSG00000124097, SMPD4, LRRC43, GNA13, AL583722.1,
LOC124904882, HECTD1, SEPHS1, POU6F2, CLHC1, CCDC186, ENSG00000215006, ENSG00000283294, PHF11, ZFP36L2, MIR202HG, AC112503.1, HNRNPR, AL139193.1, MAFG, AC007795.1, LOC100130121, DNTTIP1, SBF1, SIGLEC12, TBL1XR1, LINC01148, SELENBP1, ENSG00000204055, DOCK7,
ENSG00000257275, NUP188, WDR47, NUCKS1P1, GLUD1P3, ENSG00000279459, LMNB1, MEST, DBIL5P2, ACIN1, ZMIZ1, OR11H5P, LINC00200, FAM151B, LMNTD2-AS1, RAI1, ENSG00000258948, RPL27AP6, AC079313.2, LINC01104, IGF2-AS, CXorf65, CREB5, TFEB, DNAH5,
CD84, MAN1A2, RN7SL482P, LOC124903031, CCDC170, UBE2V1, ASAP2, SEPTIN5, SYT17, SLC47A1P1, VASH2, AC020900.1, ZFTA, MTMR3, AC245187.2, NSRP1, NRG1, HPN, TMEM170B, TRMT5, CADM1, LMO3, LINC01893, NUS1, SNORD17,
KRTAP13-5P, RNASEL, METTL23, LOC105371597, MIR132, TOMM20P3, AC093248.1, ENSG00000227233, KIR3DL3, UIMC1, ENSG00000283304, ENSG00000256464, GNB5, GSKIP, MIR548XHG, WDR89, BLMH, MIR4470, ENSG00000257991, ENSG00000247199, RPS8P6, SCGB1C1, ENSG00000267554, UBE2T, AGO1,
PRDX6, KDM5A, ENSG00000181355, EPHA5, LOC100131465, AC124067.4, DYNLT4, ENSG00000230485, CAPN9-AS1, ENSG00000232727, NYNRIN, RPA3, C12orf42, ENSG00000261553, AL359258.2, MBD5, RIPOR3, LOC107984195, TMEM218, LHX4, TSC22D2, ENSG00000256035, ENSG00000257720, VLDLR-AS1, MPHOSPH10P1,
MIR26A2, ENSG00000162840, CAPG, ENSG00000274562, MIR377, OR56A5, ENSG00000244642, ENSG00000226284, DDIT4L, SPATA1, KLHL18, METTL5P1, ENSG00000270714, TEC, SOS2, DPPA2, SNORA9, OAS2, ENSG00000237874, CDC42, CSE1L-DT, PKN3, ENSG00000277422, AP005137.2, MAX-AS1,
SNORD116-25, AL450426.1, EP400, TRAPPC12, CCDC30, VMA12, MBL1P, AGTR1, SPATA3-AS1, SH3D19, BEX3, ENSG00000267436, ENSG00000261886, MIR449A, AJUBA, INPP4B, ENSG00000259022, ENSG00000258802, POFUT1, ZNF767P, ELOVL2, ENSG00000226856, RPL27P5, ENSG00000248503, LINC01742,
IGLV2-33, LINC01300, NAA25, RNU6-1316P, ALDH3A1, SLCO4A1-AS1, MIR4756, MIR3182, SMAD3, RNU6-1209P, ENSG00000242147, AC012653.2, CDKL5, SYNPR, CPSF3, ICAM5, TYW3, CHURC1, ENTPD5, ENSG00000261356, AC137936.1, RP1, ENSG00000282381, HYOU1, NFE2L3,
JCAD, ENSG00000270435, PLXNB3, WDR87BP, SNORD107, SRP68P3, DRG1, LINC01168, CEACAM6, ENSG00000259675, AQP7, TRIQK, TTK, PDLIM1, IRF5, AP005202.2, KRTAP4-11, AZI2, NAA20, MIR6819, SIDT2, AC113189.1, CRYGEP, RHBDD2, AL352955.1,
FTLP19, ENSG00000255073, HOXA5, TRAM1, ENSG00000181511, ADAMTS10, SLC36A3, AP003419.2, KRTAP19-7, AC078880.4, AZGP1P1, PNKD, AC123912.2, AC097359.3, MIR525, SMG1, DDR2, HES7, FFAR4, WDR62, ZNF785, ENSG00000243538, EIF4H, ENSG00000228318, SPHK2,
SEPTIN4-AS1, TGFB3, ADGRD1, RNU7-161P, AL450267.1, GLI1, PMEL, WHR1, MST1, ENSG00000233255, LINC02626, NXPE1, TGFB1, RABEP2, RN7SL393P, LOC124902923, ENSG00000223282, LINC02122, ENSG00000228407, MADD, FBXO25, PRR12, COMMD10, ENSG00000256643, GSTA2,
IFITM5, AKR1C8, JHY, PTEN, TRMT10A, ENSG00000281205, TBX20, RN7SKP152, ADGRE2, LOC647132, HSD11B1-AS1, LDOC1, ENSG00000180221, AC112220.2, BRAF, NOVA1-DT, OR8J2, SRSF4, DSTNP3, CCDC107, ENSG00000238221, AC245052.7, DSG1, LINC01128, FOXO3,
MUC16, AC025287.2, KRT83, RAET1K, PAQR4, ENSG00000243518, DAZAP1, ZNF576, RXRG, STT3A, ERICH3, ENSG00000279609, TWNK, ENSG00000267312, DRGX, ENSG00000200131, CCND2, FAM238A, RPL5P2, ENSG00000271587, NDUFV1, ANKRD55, FUCA1, RPL12P6, IL20RB,
ENSG00000251670, AC093334.1, ENSG00000259117, MIR7973-1, LINC01229, USP54, ENSG00000267692, CHIT1, B3GAT1, RNVU1-17, GPN1, LOC101929577, C22orf42, RAP1A, AC008760.2, RNU6-57P, NGDN, GEMIN6, SRCIN1, PARP1, ENSG00000249771, PYGM, ENSG00000253874, RNF180, CLCC1,
ENSG00000228958, MTAPP2, AC005387.2, BACH1-IT3, ENSG00000262730, VPS26B, ENSG00000280041, GRID2IP, MACC1-AS1, ENSG00000230832, LOC107985453, AC067969.2, RNU6-709P, S1PR3, HMGN1P9, LINC01410, TRBV12-5, NSUN2, MT-ND6, NUDT21, LINC01072, AC110285.6, SLC2A14, ENSG00000264920, PLEKHG1,
TUT4, AC079834.2, PLA2G6, MIR6077, AL031963.1, ENSG00000258278, SLC10A5P1, PCNAP4, ENSG00000281899, COL17A1, LZIC, SDHC, PNPLA3, IPO13, KPNB1, ENSG00000270673, PCSK5, GH2, ENSG00000258253, NPTN, CACNB2, ZFP1, C19orf33, ENSG00000227653, AP003396.3,
WASHC2A, ENSG00000237451, TFF3, ENSG00000269032, POLE, RN7SL456P, SORBS2, ENSG00000258540, EXOSC6, ENSG00000260209, AKR1B1, CCT6P2, ACP6, SOX21, ENSG00000231916, EXOSC1, RPL21P57, ZFX-AS1, PDE4A, POM121, EFNA4, TRPM8, NKD2, AC024909.1, TCP1P3,
ZFX, MAN1A1, TK2, CRYBB1, ENPP2, AC124283.3, DVL3, SMIM13, ENSG00000230564, MIR5190, GCFC2, RPL27AP2, RPS27AP8, RNU6-875P, XPNPEP1, RASGRF1, XDH, MIR4538, ABCB1, RPS26P9, DDX49, AC067751.1, ENSG00000201395, AF129075.2, RNU6-364P,
EHMT2, GCSAML, MIR151A, METTL8, MDS2, TLR10, WNT6, NDUFA5P7, ENSG00000220412, AL121970.1, AC108673.2, AC005597.1, RN7SL306P, UBXN8, ENSG00000267740, CRYBG2, ENSG00000274915, HMGCS2, BCL3, LEMD1, C1orf122, TBL3, ADGRV1, ASB14, EML2,
CCNDBP1, AC018653.3, AC023300.1, DBF4, ADAM1B, FRMD4B, OR4F13P, SUSD5, CNGB1, LINC02102, AL928654.2, LARP7P1, STOML2, ENSG00000235926, AL138921.2, CRYBB2P1, LDLRAD4-AS1, AC008991.1, TBC1D3P7, FKBP9, DCTN2, ENSG00000201583, RNU6-32P, ENSG00000228700, ATP6V1FP2,
ENSG00000276116, RPL7AP82, MIR4499, RPL7AP77, TMEM176A, RPL3P13, DUS1L, GJC2, DSCAM, ATCAY, DORIP1, TMEM233, SLC67A1, GIPC3, ENSG00000232646, ENSG00000244247, THRA, PEX14, MTCO1P23, SAPCD1, ENSG00000266050, AL049874.3, KCNB2, ENSG00000278990, GAPDHS,
ATP2A3, DUSP7, ENSG00000254803, RUVBL1-AS1, ENSG00000272180, RN7SL445P, ENY2, MAPKBP1, ENSG00000280270, AC009560.1, ADPGK-AS1, ENSG00000248807, ENSG00000203546, RN7SL549P, GSDMA, ITGA2, ENSG00000197536, SEMA6A-AS2, ENSG00000253258, TOB1, CHILL1, ENSG00000259489, MZB1, TMIE, ENSG00000225914,
RANBP9, AIP, AC110769.1, ENSG00000256450, AC026391.1, PCGF2, RNA5-8SP6, ENSG00000250346, LYPLA2, AC006450.1, WWC1, RBBP8NL, AXIN1, MRPL57P7, RPL37A-DT, PKNOX2-DT, COL12A1, ENSG00000124224, RN7SL153P, SH3BGRL3, AC023347.1, PBLD, LSM8, FOXRED1, ENSG00000267199,
NDUFAF2P1, ENSG00000249085, RN7SL587P, SNORA80A, ENSG00000255627, ERICH6B, LINC02851, STX16-NPEPL1, PPCS, TCL1B, HK2, PLXNA4, UBE2I, H2AZ1, ENSG00000270975, ARID3B, SYNC, ENSG00000198526, TBC1D9B, ENSG00000262651, NKIRAS2, MIR4277, ZFHX3, AC011005.4, MIR4323,
ADAM6, ARFGEF2, PXDC1, GMPPB, DMPK, TRAPPC1, RPL21P5, ATP5PD, SPMIP3, ETNPPL, ZNHIT6, ENSG00000277572, AC092687.2, RPPH1-2P, ENSG00000226188, AL162424.1, ENSG00000270876, ERC2, ZNF74, ALOX15P2, IER3, RN7SKP288, BBS2, LOC101928532, AC023310.4,
RNU6-341P, PCBP1, NDRG3, CSDE1, SNORA24B, AL731577.2, MLF1-DT, NCK1, SNHG4, RPS5, ENSG00000249288, CWF19L1, SLC7A1, LYZL2, AC068987.2, RNU6-926P, DHRS7B, ENSG00000273015, TMEM253, LINC03034, HOXB-AS3, CALHM1, SPINT2, ENSG00000271500, CHID1,
HNRNPA3, CAV2-DT, RPL27, TMEM51, CIAPIN1, ENSG00000257198, H2AZ2, YTHDC1, MEGF10, BRINP1, OR51F3P, FLOT1, CFAP418, ZFC3H1, ENSG00000277511, ENSG00000229442, ENSG00000263326, TBXAS1, SLC2A6, ENSG00000258212, ENSG00000254780, HTR5A, SERPINE3, ENSG00000204894, NFATC1,
BRWD3, VRK1, LOC105379109, ENSG00000213606, ESR2, ENSG00000259695, KIAA1191P2, SMC2, DMXL1, COQ9, RN7SL492P, MIR193A, PRELID1P7, AC020743.1, ENSG00000258605, RNF149, SNORD9, ZC3H15, RHOBTB1, NT5DC1, SH3BP5-AS1, STKLD1, RN7SL558P, PCMT1, MANSC1,
NDUFA6, NOD2, GARNL3, SNORA24, AL021578.1, ROCK2, MICU2, ENSG00000253691, TRPV4, H2AC20, NALCN, DPCD, TRBV5-4, AP003027.1, TMEM248, LOC124904546, MICALL1, ENSG00000258012, ENSG00000230603, ENSG00000258529, QTRT1, VAMP3, MALT1, AC092811.1, TXNRD1,
AF067845.4, LOC100287014, CRTC2, 5S_rRNA, NDUFB3, RN7SL342P, ENSG00000274520, SAFB, HSPA5, ENSG00000227028, CCDC24, EEPD1, TRHDE, PGC, IPO11, ZNF608, GABRB2, CIMAP1D, AC008608.2, DPP4, AL136181.1, ZNF622, ENSG00000237978, LOH12CR2, CTB-30L5.1,
RNH1, AC018648.1, DDX18P2, ENSG00000271490, TUBGCP5, ENSG00000254678, TCHP, MBLAC1, NEDD4, FOLR3, MEOX2, PIK3R4, ASB15-AS1, IL6R-AS1, ELAPOR1, POLR2J3-UPK3BL2, SLC67A2, CISD3, LYSMD3, AC084125.4, RCVRN, PARP2, CLDN9, ADORA3, RNF2,
MGAT1, PARP12, AC006581.1, ITLN2, ENSG00000279166, RAB41, LOC124904732, ENSG00000230889, RBFOX1, CCL27, LMAN2, FAHD2A, AL365356.1, ENSG00000256963, CPEB2, IZUMO4, RNVU1-31, AC011466.3, ENSG00000270411, MAP6D1, ANKRD53, DEFB122, AC138028.3, UBFD1, DZIP3,
MIR621, MMP19, FRMD3, LOC124904403, LOC100133316, TLE1-DT, STRN, PHLPP2, AC020915.1, LINC03042, ENSG00000281808, FAM107A, NT5C3AP1, ERI2, SLC9A6, ENSG00000159239, ENSG00000199319, BTG2, HIVEP1, LOC122526780, PTPN12, RGL1, LOC102724684, AC113615.1, RPL36P6,
ZNHIT3, MTARC1, PDCD6IPP2, ADCYAP1, CLCN5, GFOD1, TDH, RN7SL614P, MIR3074, ENSG00000240477, ENSG00000236216, ISLR2-AS1, BOC, CYP2F1, ENSG00000271115, ENSG00000249334, MYCBPAP, CFAP157, PROCR, CA13, AC233702.9, AL031118.1, MTRES1P2, AL355076.2, DPH1,
NTAN1P3, LINC01818, QRFP, LUC7L3, MIR370, ENSG00000240132, LINC01235, AC069148.1, RPL12, GPATCH2, ENSG00000230337, ENSG00000206144, MCM3, TMEM219, GLIS1, DSCAM-AS1, HPCAL1, RIPK4, RMND1, SRC, ENSG00000282922, ZNF442, TEP1, TBX21, C5AR1,
API5, ENSG00000233871, PARP16, SAE1, ADISSP, PRMT3, CCNL2, KIF20A, ENSG00000270246, EIF4G3, FAM53B-AS1, METTL17, TMEM91, ENSG00000253889, ENSG00000280032, LINC02160, CCDC34, ACADVL, TRRAP, OR10G9, SP7, GOLGA6L7, MGAT4A, LOC100419912, CBX3,
RNU6-61P, FRY, FAM135A, AC005920.3, SLF1, ZNF319, ARMC8P1, ENSG00000280194, BCO2, AC106820.3, ENSG00000257513, LY86-AS1, ABT1, Z92544.2, EIPR1, NOL9, RNA5SP489, SIX4, LINC00642, LOC100131785, AC116914.1, AP005121.1, ADCY2, TMEM67, RPUSD2,
PEX11A, AP3D1, SOCS5P3, AP001062.3, SAR1B, TPPP2, ENSG00000214132, TBX10, CCDC13, RAD51B, SNRPE, ENSG00000249540, LIAT1, BEX1, TEX264, SLK, RNASE7, ORC2, GCAWKR, RN7SL698P, FLJ12825, ZCCHC13, ENSG00000251535, EEF1A1P45, AC113346.1,
RPS10P5, UBR4, CST8, RNU6-216P, OR7E23P, LOC124900890, AC007448.3, LOC645967, RPS9P4, PRPF8, RPS8, AL121852.1, IGSF10, PLPBP, MIR211, VPS33B, WSCD2, RAD51-AS1, STAP2, ENSG00000249808, AL022313.2, SPAG16, ENSG00000258304, C11orf97, ETAA1,
DENND5B, LOC124903101, OLMALINC, LINC02523, RAB7B, AL137009.1, CLDN1, SHLD3, CLDN18, JSRP1, RPL21, SLC39A9, MARCHF4, SAPCD2P2, ANK2, PPP1R12A, VPS33A, TRBV19, SPMIP1, ST6GALNAC1, ENSG00000204584, RNY4P25, CELF2, GSEC, RAB18,
PKMYT1, CDKN2AIP, STOX2, ENSG00000234445, MPHOSPH9, ENSG00000254887, RN7SL209P, TIMM13, SNORA21, LINC02530, MDM4, ARHGEF4-AS1, CHGA, GPR37, ENSG00000279204, ENSG00000115239, AC018752.1, ERN1, AC011479.3, CASP4, MPZL2, MIR181B2, HOTAIRM1, SH3GL2, ENSG00000259167,
TIMM44, ENSG00000259608, RN7SL459P, VPS28, TRAM2-AS1, LOC124906712, TRIP10, ATP6V0A2, ENO1P1, AC245052.1, APLP1, ASZ1, NR2F2, SNORD65B, ENSG00000280354, AC004754.1, JMJD1C, COLGALT1, EPHX2, ATXN7L2, TSFM, DDX54, AC007278.2, OR6D1P, TMOD1,
PPIL6, JMJD7, RNA5SP221, AC113607.1, MIR6072, MSANTD2-AS1, ENSG00000237753, MT1H, ENSG00000250407, RN7SL307P, DOCK3, FAM53B, NLRP4, AL359182.1, UGT1A3, TRBV13, TMEM232, MYBL2, LOC124900217, ENSG00000275733, PDE7A, SLC25A40, AC012038.2, EWSR1P2, DNAJC3-DT,
ZDHHC7, CAMK4, LMBRD1, FAR2P3, ZBTB44, AMER3, FTCDNL1, ZNF300P1, AC022447.7, ENSG00000279189, KRT73-AS1, AC107980.1, WSB2, TCEAL4, ITPRID2, KBTBD13, OPN3, SPART-AS1, NAA30, ENSG00000251569, IRF2BP2, EIF4EBP1, LOC124905176, EHBP1L1, ZCCHC18,
TTC7B, IKBKE, ENSG00000276680, KCNK6, RAB6D, FBXL7, ENSG00000234607, PHRF1, PIGL, ENSG00000233529, MTND5P1, MOB1A, TOM1L2, RNU1-132P, PDE4DIPP6, RIPPLY2, ENSG00000224334, RNA5SP388, OSGEP, LINC02501, IFNA11P, EBF2, RNU6-415P, JRK, AC241644.3,
SPATA4, PLEKHN1, LOC105371773, ENSG00000278745, IGHV1-58, ENSG00000267375, VPS39, ENSG00000248668, DCAF5, FOLH1, CCL3L3, AC126177.3, MIR6892, ENSG00000225365, ATF6-DT, ENSG00000232022, ENSG00000236519, GPR89P, WAS, GPBP1L1, RNASET2, FOXA3, MANEA-DT, RPL32, DCLK2,
AF106564.1, ATG10, ENSG00000213713, ENSG00000268790, AC242426.2, C10orf88, ENSG00000132832, MRPL24, POGLUT2, AC092431.1, GLIPR1, SYT13, ZNF747, SCAND3-AS1, CACNG5, TM4SF19-AS1, ENSG00000233712, MIR4280, GOLGA5, DPYS, KRTAP10-9, ENSG00000227077, AC115618.1, GAL, SRARP,
RAB40C, ZFP2, LINC01562, ENSG00000250816, HCP5, WBP1, TMEM132B, AC009039.1, SLC4A10, ABL2, ENSG00000184220, MT-TA, ENSG00000248092, GID8, MIR6081, NF1P5, SNORD50B, RDX, ENSG00000242358, SNORD33, ZBTB18, FOLR2, ENSG00000261965, SH3TC2-DT, SVOP,
ENSG00000242908, TOMM5, RN7SKP140, PDZK1, HHIP-AS1, TMEM63C, PGBD2, TCF7L2, HSPA4, CEP250, IL16, EIF2AK4, ENSG00000256950, SUPT4H1, DLL1, ENSG00000235571, ZNF57, LINC00706, MPHOSPH6, MT1F, ENSG00000250517, ENSG00000223546, CDH10, LINC02848, KRT5,
AC022087.1, MIR5689, ENSG00000274075, CNN3, ARNT2, AC093388.1, LUC7L, BPIFA3, TSLIG2, HOXA9, ELMO3, MGST3, RBBP8, DLC1, ENSG00000259430, ANXA7, ENSG00000283659, RAB40B, ENSG00000277544, AC104135.1, FKTN, ENSG00000222515, GDI1, OR4N2, FAM242A,
SEC24D, LOC124903567, GMNN, ENSG00000272645, ENSG00000229744, APBA3, RTL10, SNX29P2, VIPR1, PRDM6, UNC119, AC145207.1, RN7SKP153, CCDC69, MRPS11, AC233266.2, SLC35D2, ENSG00000232894, ENSG00000262560, ARHGAP28, AC015912.1, MIR6089, NDE1, TBL2, ENSG00000279259,
ENSG00000255054, ZFPM2, ENSG00000279579, ENSG00000258854, ENSG00000226425, AC011518.1, ENSG00000279264, DEFA11P, MFSD1, AC138646.1, DIS3L-AS1, DBNDD2, ENSG00000256128, MIR4505, ANKRD17, ENSG00000272502, CAPN15, HORMAD1, NR1H2, ENSG00000279361, H2AX, AKIP1, ENSG00000278958, ENSG00000279549, AC022874.1,
PTPRT, ENSG00000279277, SFMBT2, IRF6, MTCL3, NAPRT, ENSG00000231856, CATIP-AS1, ENSG00000225358, CENPC, ZNF790, ENSG00000233915, ENSG00000230132, TP53INP1, ENSG00000243730, ISL1, NCOR2, ENSG00000279641, MAP1LC3B, SF3A3, DMAC2L, SSR1, CDC6, CFL1P1, NTSR2,
ENSG00000259784, PROCA1, ENSG00000203706, ENSG00000254455, ENSG00000279340, ENSG00000279557, ENSG00000271134, ENSG00000281311, AL133372.2, ALDOA, MIR3928, AUTS2, ENSG00000244879, DPPA5, ENSG00000108442, AL662797.1, ZFHX4, AP000282.1, AQP3, ENSG00000259242, ENSG00000250727, ENSG00000236591, ENSG00000278992, MCRIP2, BSCL2,
ENSG00000231516, LOC101927769, SRP14, AC020905.1, CACNA1I, AP003174.1, ENSG00000257941, AP000997.2, CKAP2, MYO19, AC118553.1, HIP1, SNORD58A, HIP1R, ITGA10, MATR3, FABP5P5, LOC112268252, DEFB132, ATP5PF, AC010761.4, SLC6A20, YIF1A, KCNAB1-AS1, TBCK,
IGFALS, ACP7, RN7SKP178, RPL7P29, AC079203.2, IRF2-DT, SUCLG1, SLC9A3-OT1, PHKG2, CNTROB, AL354726.1, TMEM59L, ZNF687-AS1, C12orf56, AL589642.2, SARDH, MYRF, RASSF8-AS1, MROH7, LMBR1, ELOVL5, AC090115.1, SNORD54, ADNP, C16orf54,
LOC100130881, KLF7, PC, STYK1, NIPAL4, ZNF519, ITIH1, C9orf85, MIR6508, PDF, AC245140.2, SAP30L-AS1, MTND4P21, AC004882.2, AC087276.2, MCCD1P1, RPL23P7, CLPB, AC005034.5, LINC02958, AC103691.2, ENSG00000224365, LSM2, TECTA, C16orf95-DT,
AC080013.5, POLR3K, ST8SIA2, ENSG00000271970, PPP1R21, ENSG00000215586, SLC37A4, AC008743.1, LOC124900370, ENSG00000254633, LCK, RNU6-1204P, RNA5SP445, ENSG00000225864, SNHG28, ENSG00000279129, ENSG00000262633, MCMDC2, ENSG00000281641, MSC, KANSL1-AS1, ENSG00000278480, OSTF1, ABITRAM, MTND2P15,
FAM133GP, RN7SKP53, CCDC87, AC025442.1, ZNF114, ENSG00000249516, AL606468.1, NRSN1, ENSG00000202344, MIR6784, SLC17A1, KLHDC1, AL031275.1, UTY, CRYBG3, FCRL4, ENSG00000271853, ENSG00000182057, FRRS1L, TRIM15, PEX19, CLEC10A, EPPIN, ZFP37, AL390195.2,
ADGRL1-AS1, ENSG00000259109, ANXA2, BEST3, LINC03126, GPC3, DNAJC3, TSNARE1, SDK1, AC008083.3, AADACP1, LINC00506, ENSG00000256248, ACVR2B-AS1, PRELID3BP5, HOXA4, ENSG00000253698, APRG1, ANP32A, SLC9A2, ENSG00000120709, PASK, ENSG00000269388, UTP6, HINT1,
AC006441.4, NDUFS3, USB1, ZNF773, ENSG00000236542, PTGFRN, CENPW, ENSG00000219993, COIL, RPL29P2, LOC105370993, CHMP7, FLVCR1-DT, BPGM, AC127521.1, ENSG00000257830, CEP78, CDT1, TYW1B, ARHGEF10, ENSG00000265168, ENSG00000269787, DEAF1, RNA5SP18, CUL9,
SFTA3, ENSG00000227245, PAEP, LOC100289230, LATS1, BPIFB1, RNU6-1068P, AC092142.2, CCL4, ENSG00000263709, BRD9, ENSG00000244301, SRP54, IFITM2, ATP6V1A, SNORA58B, ENSG00000279748, PBXIP1, LINC01641, AC011474.2, AL357078.1, PPFIA2-AS1, AC098484.2, ENSG00000279940, TACC1,
FANCG, PALM, MGRN1, HOXB9, OSBPL10, TRBV3-1, LOC124903931, AL355075.4, C2CD2L, ENSG00000279326, GCM2, GRIFIN, ENSG00000279594, GPX1, CFAP298, AC063944.3, MRPL43, SPINK9, RAB34, DAAM1, RAB25, LMO7, APBB1IP, TBC1D2, ENSG00000220347,
CPT1C, ENSG00000233480, NSG1, ENSG00000233677, SMIM15, TEAD1, CPEB1, RNU6-1183P, SNORD57, RPS20, PPP4R3B-DT, ENSG00000278922, ENSG00000226557, SNRNP35, ENSG00000256803, DNAAF1, LOC101929270, C8G, ENSG00000276538, CRYGB, ENSG00000260923, NEURL1-AS1, OR13C6P, TMCO5A, RCC2,
AIFM2, ENSG00000232920, RNU6-87P, AC087752.3, RN7SL170P, ZNF628, PTGS2, ATP8B5P, ENSG00000238266, PAFAH1B1, AC090912.1, LRRC42, RN7SKP110, MIR3158-2, ENSG00000235408, PABPC1L, AC106795.2, ELAC2, TGFBRAP1, MAP4K5, ENSG00000251333, SLC35F3, NAA40, IL12RB2, AF131215.2,
ENSG00000225511, RADIL, ANKRD40, TRBV22-1, RCHY1, DEPTOR, ENSG00000227398, ENSG00000255535, AC010973.2, ENSG00000283657, GTF2I, LOC100422641, MIR145, ENSG00000244283, REL-DT, AMOTL1, IGFBP5, SNORD115-10, ARHGEF7-AS2, RN7SL497P, LCE1E, ARSB, LOC124900352, ENSG00000260815, CDIP1,
ENSG00000223935, FKBP14, UBQLN4, PHACTR1, ENSG00000253669, ENSG00000241991, AC015977.2, AC025262.1, HACD3, TNR, DTX2, ZDHHC15, UMAD1, ENSG00000278400, EXTL3-AS1, ENSG00000255921, AC092966.1, PRKAG2, LINC02404, POU5F1, KBTBD11-AS1, MIR5694, AC073321.1, WASH3P, ENSG00000281348,
ADH7, AL158211.3, GGACT, AD000671.3, ENSG00000218363, FAM177B, MIR3976HG, ENSG00000279491, CYP51A1, TSPAN19, ENSG00000280106, AL023803.3, MIR1289-1, MIR4281, ENSG00000228398, UNC93B6, ADAMTSL2, UHRF1, BTN2A2, ENSG00000237268, DNAJC14, DDX52, ENSG00000228589, EDDM13, SCIRT,
NDUFB7, GIMAP8, CD22, DYRK3-AS1, ENSG00000175741, CSNK1G3, ARL2-SNX15, ENSG00000226803, ENSG00000265031, AMOTL2, TAS1R1, LIN9, PPIAP30, TMEM158, ANKRD62, FBXW10B, MBNL3, PCMTD2, TSC22D3, CFAP418-AS1, AC007216.2, UBE2Q2, CCDC62, HDAC4, ZNF221,
LINC02587, ANKRD26P4, LIMA1, NTN1, RNU6-1305P, RNU4ATAC12P, GRAMD4P7, NAMPT-AS1, RNF223, LINC01275, SMARCE1, SNORD100, CADM3, XKR7, ENSG00000228702, CPA5, ENSG00000267370, FAM117A, SNRPB2, ENSG00000228141, AFF4, THUMPD2, KRT18P54, ENSG00000233656, RAPGEF4,
AC090164.2, HSPA5P1, RRAGC, CLVS1, KRTCAP3, MIR4530, MIR573, MDN1, ENSG00000253639, RPL5P5, RN7SL197P, ENSG00000239985, ENSG00000262099, FBXL19, BTN1A1, C2CD4C, CA6, ENSG00000279343, NEK7, DTWD1P1, ANKZF1, LMO1, ENSG00000271129, RASGEF1C, ZNF876P,
SCAMP2, DNAAF5, MAPRE1, AC020978.4, MXD3, ENSG00000280274, ENSG00000250619, ROCK1, LOC102723335, GRAMD2A, SCFD1, TRAV4, ERLN, CNTLN, ENSG00000213539, RPA1, ENSG00000234159, PTP4A1, ATP2B4, AOPEP, ENSG00000213560, Z98884.1, FZD7, LOC729654, IFT122,
AC016027.3, FBXL3, CCDC160, DNAJA2, SPEG, LOC102723324, AC131274.1, BARX1, SLBP, RPS15AP18, SLC38A11, BKGD, EIF2B5, FAM161B, AC125611.3, TPM2, HMGB3P28, ENSG00000245156, TMEM132A, ENSG00000215493, LINC00958, ENSG00000282502, ENSG00000217416, TRIM6-TRIM34, ENSG00000264914,
ENSG00000283155, ENSG00000276609, PPM1F, TREM1, SLIT1, UBE2E3, RAB17-DT, ZNF747-DT, SCLY, RNU7-93P, ENSG00000267059, SERINC2, IGFBP4, GGA2, LINC03099, DOLPP1, BIN1, EEF1GP7, ARHGEF38, ENSG00000257520, NCKIPSD, C19orf81, ENO4, POLR1E, POLDIP3,
AC026979.1, ENSG00000259676, ENSG00000236550, ATOH8, TRAK2, TENT5D, ZFAND2A-DT, GRM7, INPP5F, UBE2M, YPEL5, ADRA1D, RN7SL434P, CBX3P2, FAT4, NEDD1, TRMT61B, AC010536.3, UBR5, EXOSC8P1, AP000894.3, ZNF616, AC018553.1, TULP1, GGTA1,
ENSG00000212572, RNU6-710P, HOTAIR, ENSG00000279570, TMEM179B, RNU6-150P, ENSG00000225402, ENSG00000256028, RPS4XP6, ENSG00000242736, MAP2K4, ENSG00000225513, JADE2, ENSG00000204194, RABEPK, TSR2, AC107982.2, AL161729.1, LOC101929698, RAB37, EXOC5, RPL19, CLEC4OP, SYTL3, GLMN,
QSOX1, ST8SIA1, FAM225B, ADIPOQ, RNU6-201P, ENSG00000265262, AC009154.2, RMP24, PRKAR1A, ENSG00000225422, PDE7B, GEMIN4, ENSG00000200091, GPR180, ANKRD46, RBM7, LIN52, MORF4L1, ENSG00000254680, BTF3P6, NID2, TLR5, RN7SL630P, AL158147.1, ENSG00000248184,
LOC112267897, P3R3URF-PIK3R3, HNRNPA3P10, RNF25, AC018529.1, ENSG00000276210, BLACAT1, RAB14, PLBD1, BDNF-AS, NPC2, SIRT7, ENSG00000260828, AAMP, ENSG00000260565, AC099811.5, ENSG00000258168, OR2H1, SNRPD1, POMP, SLC37A3, ZNF302, AC079612.2, TMCO1, RPS7,
LRRC10B, AC026191.1, HNRNPA2B1, HSPA6, KCTD3, ENSG00000281039, AL138995.1, AC073476.4, RPL18AP13, AC012309.2, VIRMA, ZNF496, ENSG00000224447, PINLYP, SCMH1-DT, B4GALT7, LGI1, LINC01116, MIR1266, ARLNC1, GCN1, WDR1, TRAV22, FIZ1, ENSG00000271278,
ENSG00000257896, ZNF75A, SNX6, RPS28, RAB4B, ENSG00000231588, MMP24, TNFAIP2, TAMALIN, ENSG00000223508, ENSG00000249206, ENSG00000279608, FMC1-LUC7L2, AL354694.1, ENSG00000269242, ANKRD13C, NAT1, CHST3, THRB, APPL1, SLC25A43, ENSG00000248491, GINM1, SLC12A8, PROX1,
SNORD82, TLCD5, NEURL2, PPIEL, HAUS6P1, LOC124901859, LOC105375826, AIFM1, AL450344.1, SRRM3, GVQW3, RNF227, CEP76, SCG5, PPP2R2A, AC005306.1, VWCE, TMEM18, KCMF1, TNFRSF10C, AC102945.1, ACAT2, SERGEF, ZCCHC7, ENSG00000172974,
EHD4-AS1, CDK13, CFAP161, LARP1B, AC243547.2, LINC00662, AC126323.5, ZNF804A, POLR1B, AC010266.2, H4C4, CD300LG, ENSG00000249255, AKIRIN2, ENSG00000254140, RNU5F-2P, GALNT7, ENSG00000229390, GDI2, TTLL10, MIR648, EIF2S3B, AL662844.4, ANKRD28, PHLDA3,
RNVU1-2A, ENSG00000225216, COL7A1, ENSG00000188223, DDIT4L-AS1, AL357127.1, ENSG00000229492, PRECSIT, AC138811.1, LCE5A, MIR548V, DST, CASP14, ENSG00000233487, ENSG00000224786, SLC30A4, SLC25A25, ENSG00000236408, NOP10, LY86, RNU6-905P, ENSG00000180385, ENSG00000253172, PRSS12, RN7SKP117,
CIMIP5, ENSG00000218069, DPY19L2P5, TMEM238L, PTK2, IL12RB1, KIAA2012-AS1, COL4A3, GCOM1, TENM4, CD59, RNU1-47P, MTPN, RRAGB, AQP6, ZNF771, AC011374.1, GLI3, ENSG00000264943, KDM4B, PCK1, AC009309.1, NPAT, LOC100422263, AC127537.1
